Gene set: PMC2697172__F8
Species: Homo sapiens
Database: Harmonizome dataset PFOCR Pathway Figure Associations 2024
Description: Sub-network associated with the Wnt signaling pathway (Pathway Figure Optical Character Recognition, )
Study: PMC2697172
Link: https://pfocr.wikipathways.org/figures/PMC2697172__F8.html
Set type: pathway
Association: protein-pathway associations extracted from figures in published literature
Measurement: association by literature curation

Genes (20):
- CIC (capicua transcriptional repressor)
- ESD (esterase D)
- MYB (MYB proto-oncogene, transcription factor)
- NUMB (NUMB endocytic adaptor protein)
- PC (pyruvate carboxylase)
- PSD (pleckstrin and Sec7 domain containing)
- PVR (PVR cell adhesion molecule)
- RHO (rhodopsin)
- SET (SET nuclear proto-oncogene)
- SF1 (splicing factor 1)
- SHF (Src homology 2 domain containing F)
- SIN3A (SIN3 transcription regulator family member A)
- SMO (smoothened, frizzled class receptor)
- SPEN (spen family transcriptional repressor)
- SUFU (SUFU negative regulator of hedgehog signaling)
- TAF12 (TATA-box binding protein associated factor 12)
- TAF2 (TATA-box binding protein associated factor 2)
- TAF4 (TATA-box binding protein associated factor 4)
- TBP (TATA-box binding protein)
- TTK (TTK protein kinase)
